L-glutamate dehydrogenase (NAD+) activity
Rattus norvegicus, Gene Ontology annotations

Catalysis of the reaction: L-glutamate + NAD+ + H2O = 2-oxoglutarate + NH4+ + NADH + H+.

Identifier: GO:0004352
Parent terms: is a L-glutamate dehydrogenase [NAD(P)+] activity
Aspect: molecular function
Evidence codes: IBA biological aspect of ancestor; IDA direct assay; IEA electronic annotation; ISO sequence orthology; ISS sequence or structural similarity

Genes annotated directly (1):
- Glud1 (glutamate dehydrogenase 1): enables, IDA PMID:15273247; ISS; IBA; IEA; 1 more
